Gene set: Increased Hemoglobin Content MP:0005564
Species: Mus musculus
Database: Enrichr library MGI Mammalian Phenotype Level 4 2024
Set type: genes associated with a phenotype
Resource: http://www.informatics.jax.org/

Genes (105):
Dkk3, Cops4, Hmgb3, Asah1, Clpp, Kctd11, Nsf, Ubac1, Mybbp1a, Atp1a1, Tmcc2, Tmem72, C1ql4, Adcy3, Krt17, Slc4a10, Phkg2, Prom2, TP53BP2, Stau2, Fes, Rft1, Hmcn2, Zfp536, Tcaf2,
Daam2, Gtpbp10, Rxfp2, Dock6, Epas1, Tet2, Jup, Angel1, Nptn, Lrfn2, Mzb1, Tppp, Pkn1, Espn, Nr0b1, Ydjc, Tfr2, Fkbp10, Hjv, Zfp689, Kcnh3, Vegfb, Mb, Gpnmb, Ap4e1,
Elmod2, Svep1, Myh1, Pik3cb, Dhps, Rnf123, Cldn4, Cyb561, Egln1, Cfb, Arhgef1, Vhl, Bpgm, Stk16, Krt32, Lmod3, Cyp1a1, Ahrr, Dock10, Macrod2, Asb10, Rnf43, Slc30a8, Slc40a1, Runx1, Crlf3,
Lepr, Pdgfrl, Gprc6a, Smarcal1, Zfp641, Bag1, Afm, Ptpn2, Kit, Clec10a, Epor, Chn1, Wdr45, Agtr1a, Bmp6, Vwf, Elmod1, Idh2, Fam163a, Atl2, Cav1, Ltbp1, Bbs5, Il24, Pde4dip,
Marchf2, Npr3, Mrpl3, Hpse
